Increased serum testosterone level
Homo sapiens, Human Phenotype Ontology gene annotations

An elevated circulating testosterone level in the blood.

Identifier: HP:0030088
Synonyms: High serum testosterone level; High serum testosterone levels; Increased serum testosterone levels
Parent terms: is a Abnormal circulating testosterone concentration; is a Increased circulating androgen concentration

Genes with this phenotype in their diseases (11):
- NR2F2 (nuclear receptor subfamily 2 group F member 2): 46,xx sex reversal 5 (OMIM:618901, 3/3)
- HSD3B2 (hydroxy-delta-5-steroid dehydrogenase, 3 beta- and steroid delta-isomerase 2): Congenital adrenal hyperplasia due to 3-beta-hydroxysteroid dehydrogenase deficiency (ORPHA:90791, frequent)
- POLR3A (RNA polymerase III subunit A): Wiedemann-Rautenstrauch syndrome (OMIM:264090); Wiedemann-Rautenstrauch syndrome (ORPHA:3455, very rare)
- FSHR (follicle stimulating hormone receptor): Ovarian hyperstimulation syndrome (ORPHA:64739, very frequent)
- NR3C1 (nuclear receptor subfamily 3 group C member 1): glucocorticoid resistance (OMIM:615962, 1/1)
- CYP11B1 (cytochrome P450 family 11 subfamily B member 1): congenital adrenal hyperplasia due to 11-beta-hydroxylase deficiency (OMIM:202010, 7/7); Congenital adrenal hyperplasia due to 11-beta-hydroxylase deficiency (ORPHA:90795, occasional)
- INSR (insulin receptor): Rabson-Mendenhall syndrome (ORPHA:769, frequent)
- GNAS (GNAS complex locus): McCune-Albright syndrome (ORPHA:562, frequent)
- WNT4 (Wnt family member 4): Müllerian aplasia and hyperandrogenism (ORPHA:247768, very frequent)
- PRKAR1A (protein kinase cAMP-dependent type I regulatory subunit alpha): pigmented nodular adrenocortical disease, primary, 1 (OMIM:610489, 2/4)
- AR (androgen receptor): Partial androgen insensitivity syndrome (ORPHA:90797, very frequent); Complete androgen insensitivity syndrome (ORPHA:99429, very frequent)
